positive regulation of glycolytic process
Homo sapiens, Gene Ontology annotations

Any process that activates or increases the frequency, rate or extent of glycolysis.

Identifier: GO:0045821
Synonyms: up regulation of glycolysis; up-regulation of glycolysis; upregulation of glycolysis
Parent terms: is a regulation of glycolytic process; is a positive regulation of purine nucleotide catabolic process; is a positive regulation of carbohydrate metabolic process; is a positive regulation of ATP metabolic process
Regulates: positively regulates glycolytic process
Aspect: biological process
Evidence codes: IDA direct assay; IEA electronic annotation; IGI genetic interaction; IMP mutant phenotype; ISS sequence or structural similarity; NAS non-traceable author statement; TAS traceable author statement

Genes annotated directly (21):
- APP (amyloid beta precursor protein): involved in, IGI with PSEN1 (occurs in microglial cell) PMID:29061364
- ARNT (aryl hydrocarbon receptor nuclear translocator): acts upstream of, IDA PMID:8089148
- GAPDHS (glyceraldehyde-3-phosphate dehydrogenase, spermatogenic): involved in, TAS PMID:10714828
- HIF1A (hypoxia inducible factor 1 subunit alpha): acts upstream of, IDA PMID:8089148
- IFNG (interferon gamma): involved in, ISS (occurs in bone marrow macrophage; occurs in microglial cell)
- IGF1 (insulin like growth factor 1): involved in, IDA PMID:7688386
- INS (insulin): involved in, IMP PMID:381941; IDA PMID:7688386
- INSR (insulin receptor): involved in, IMP PMID:7693131
- MLST8 (MTOR associated protein MLST8): involved in, NAS PMID:20670887
- MLXIPL (MLX interacting protein like): involved in, IMP PMID:19995986; IEA
- MTOR (mechanistic target of rapamycin kinase): involved in, NAS PMID:20670887
- P2RX7 (purinergic receptor P2X 7): involved in, IMP PMID:22898868
- PRKAA1 (protein kinase AMP-activated catalytic subunit alpha 1): involved in, ISS; IEA
- PRKAA2 (protein kinase AMP-activated catalytic subunit alpha 2): involved in, ISS
- PRXL2C (peroxiredoxin like 2C): involved in, IMP PMID:29901208
- PSEN1 (presenilin 1): involved in, IGI with APP (occurs in microglial cell) PMID:29061364
- RPTOR (regulatory associated protein of MTOR complex 1): involved in, NAS PMID:20670887
- SLC4A4 (solute carrier family 4 member 4): acts upstream of, IGI with UniProtKB:Q9JK62 (occurs in hippocampal neuron) PMID:21976511; ISS (occurs in astrocyte of the cerebral cortex; occurs in hippocampal formation) PMID:21976511
- SRC (SRC proto-oncogene, non-receptor tyrosine kinase): involved in, IEA
- UCHL1 (ubiquitin C-terminal hydrolase L1): involved in, IMP PMID:34244144
- ZBTB20 (zinc finger and BTB domain containing 20): involved in, ISS

Genes annotated directly: involved in, TAS; IEA (4):
- PFKFB1 (6-phosphofructo-2-kinase/fructose-2,6-biphosphatase 1)
- PFKFB2 (6-phosphofructo-2-kinase/fructose-2,6-biphosphatase 2)
- PFKFB3 (6-phosphofructo-2-kinase/fructose-2,6-biphosphatase 3)
- PFKFB4 (6-phosphofructo-2-kinase/fructose-2,6-biphosphatase 4)

Complexes and other annotated entities (1):
- mTORC1 complex: involved in, NAS PMID:20670887
